Organism: Mus musculus
Source: Gene Ontology annotations
Aspect: molecular function
Evidence codes: IEA electronic annotation; ISO sequence orthology; ISS sequence or structural similarity

Genes annotated directly (1):
- Hsd17b10 (hydroxysteroid (17-beta) dehydrogenase 10): enables, ISS; IEA; ISO

GO term: isoursodeoxycholate 7-beta-dehydrogenase (NAD+) activity
Catalysis of the reaction: 3-beta,7-beta-dihydroxy-5-beta-cholan-24-oate + NAD+ = 3-beta-hydroxy-7-oxo-5-beta-cholan-24-oate + H+ + NADH.
Identifier: GO:0106282
Parent terms: is a steroid dehydrogenase activity, acting on the CH-OH group of donors, NAD or NADP as acceptor
